# myoblast migration

Organism: Mus musculus
Source: Gene Ontology annotations
Aspect: biological process
Evidence codes: IBA biological aspect of ancestor; IEA electronic annotation; IGI genetic interaction; IMP mutant phenotype; ISO sequence orthology

The orderly movement of a myoblast from one site to another, often during the development of a multicellular organism. A myoblast is a cell type that, by fusion with other myoblasts, gives rise to the myotubes that eventually develop into skeletal muscle fibers.

Genes annotated directly (10):
- Itgb1bp1 (integrin beta 1 binding protein 1): involved in, IMP PMID:17654484
- Megf10 (multiple EGF-like-domains 10): involved in, IMP PMID:28498977; IBA; IEA; ISO
- Naca (nascent polypeptide-associated complex alpha polypeptide): acts upstream of or within, IMP PMID:23662692
- Net1 (neuroepithelial cell transforming gene 1): acts upstream of or within, IGI with Smo (occurs in limb) PMID:22987639
- Plekho1 (pleckstrin homology domain containing O1): acts upstream of or within, IMP PMID:22553210
- Rock1 (Rho-associated coiled-coil containing protein kinase 1): involved in, IMP PMID:17654484
- Six1 (sine oculis-related homeobox 1): acts upstream of or within, IGI with Six4 (occurs in trunk somite; results in movement of myoblast) PMID:15788460; IGI with Six4 (occurs in forelimb; results in movement of myoblast) PMID:15788460
- Six4 (sine oculis-related homeobox 4): acts upstream of or within, IGI with Six1 (occurs in trunk somite; results in movement of myoblast) PMID:15788460; IGI with Six1 (occurs in forelimb; results in movement of myoblast) PMID:15788460
- Smo (smoothened, frizzled class receptor): acts upstream of or within, IGI with Net1 (occurs in limb) PMID:22987639
- Thbs4 (thrombospondin 4): involved in, IEA; ISO

Further genes annotated to more specific terms (4):
Akirin1 Anxa1 Bin3 Mstn

Identifier: GO:0051451
Parent terms: is a muscle cell migration
Child terms with annotated genes: myoblast migration involved in skeletal muscle regeneration (4)
